Relations of Homo sapiens KLC2 in MSigDB transcription factor motif sets, through Pathway Commons

KLC2 has its expression controlled by FOXF2; GTF2A1; GTF2A2; GTF3A; MAZ; PAX4; ZBTB14.